Relations of Homo sapiens ATP2C1 in curated interaction databases, through Pathway Commons

ATP2C1 interacts with ADGRE5 (BioGRID) [PMID 33961781]; AGK (BioGRID) [PMID 33961781]; APEX1 (BioGRID) [PMID 28986522]; ATG2A (IntAct) [PMID 31412244]; B3GAT1 (BioGRID) [PMID 34079125]; BSND (BioGRID) [PMID 33961781]; BTNL9 (BioGRID) [PMID 33961781]; CCNF (BioGRID) [PMID 36114006]; CCR6 (BioGRID) [PMID 33961781]; CLEC2D (BioGRID) [PMID 33961781]; CYB5D2 (BioGRID) [PMID 33961781]; DIABLO (BioGRID) [PMID 35941108]; DLK1 (BioGRID) [PMID 33961781]; DUSP7 (BioGRID) [PMID 28675297]; ELAVL1 (BioGRID) [PMID 19322201]; ELOVL5 (BioGRID) [PMID 34079125]; EMC1 (BioGRID) [PMID 27342126]; EMC2 (BioGRID) [PMID 27342126]; F2RL1 (IntAct/BioGRID) [PMID 28298427]; FAF2 (BioGRID) [PMID 26389662]; FAM174A (BioGRID) [PMID 33961781]; FFAR1 (BioGRID) [PMID 33961781]; FHIP2A (IntAct) [PMID 34882091]; FHIP2B (IntAct) [PMID 34882091]; GJD3 (BioGRID) [PMID 34079125].
ATP2C1 interacts with GOLT1B (IntAct/BioGRID) [PMID 26496610]; GORASP2 (BioGRID) [PMID 35271311]; GP5 (BioGRID) [PMID 33961781]; GPR182 (BioGRID) [PMID 33961781]; GPR35 (IntAct/BioGRID) [PMID 28298427]; GPR45 (BioGRID) [PMID 33961781]; GTF2IRD1 (BioGRID) [PMID 26275350]; HLA-DPA1 (BioGRID) [PMID 26186194]; HNRNPL (BioGRID) [PMID 28611215]; HOOK2 (IntAct) [PMID 34882091]; ICAM2 (BioGRID) [PMID 33961781]; KCNJ2 (IntAct) [PMID 32541000]; KCNK1 (BioGRID) [PMID 33961781]; KLRB1 (BioGRID) [PMID 33961781]; LAMP3 (BioGRID) [PMID 34079125]; LAMTOR1 (BioGRID) [PMID 34079125]; LMBR1L (BioGRID) [PMID 31073040]; LPAR2 (BioGRID) [PMID 33961781]; LRRC25 (BioGRID) [PMID 33961781]; MAX (BIND) [PMID 12808131]; MGARP (BioGRID) [PMID 33961781]; MMGT1 (BioGRID) [PMID 27342126]; NAAA (BioGRID) [PMID 33961781]; NIPAL1 (BioGRID) [PMID 33961781]; NPC1 (BioGRID) [PMID 33144569].
ATP2C1 interacts with NTRK1 (BioGRID) [PMID 25921289]; OCRL (IntAct) [PMID 25107275]; OGFOD3 (IntAct/BioGRID) [PMID 26186194, 28514442, 33961781]; OPALIN (BioGRID) [PMID 33961781]; OTULIN (BioGRID) [PMID 31504727]; OTULINL (BioGRID) [PMID 31056421]; P2RX1 (BioGRID) [PMID 33961781]; P2RX2 (BioGRID) [PMID 33961781]; P2RY8 (BioGRID) [PMID 33961781]; PACC1 (BioGRID) [PMID 33961781]; PIGH (BioGRID) [PMID 33961781]; PLD6 (BioGRID) [PMID 35007762]; PLEKHA4 (BioGRID) [PMID 31091453]; PTPN1 (BioGRID) [PMID 28675297]; RAB5C (IntAct/BioGRID) [PMID 26496610]; RAD51D (IntAct/BioGRID) [PMID 34591612]; RHOA (BioGRID) [PMID 31871319]; RHOJ (BioGRID) [PMID 31871319]; RNF2 (BioGRID) [PMID 24457600]; RNF4 (BioGRID) [PMID 29180619]; S1PR1 (BioGRID) [PMID 33961781]; S1PR4 (BioGRID) [PMID 33961781]; SGCA (BioGRID) [PMID 33961781]; SLC31A1 (BioGRID) [PMID 33961781]; SLCO4C1 (BioGRID) [PMID 33961781].
ATP2C1 interacts with SPRTN (BioGRID) [PMID 33567341]; STIM1 (IntAct) [PMID 20887894]; TACR3 (BioGRID) [PMID 33961781]; TGOLN2 (IntAct/BioGRID) [PMID 29568061]; TMED10 (BioGRID) [PMID 35271311]; TMEFF1 (IntAct/BioGRID) [PMID 26186194, 28514442, 33961781]; TMEM17 (IntAct/BioGRID) [PMID 26638075]; TMEM231 (BioGRID) [PMID 26186194]; TMEM63A (BioGRID) [PMID 33961781]; TMEM9B (BioGRID) [PMID 33961781]; TMPRSS11B (BioGRID) [PMID 33961781, 34709727]; TRIM66 (BioGRID) [PMID 31753913]; TRIM67 (BioGRID) [PMID 36215168]; TSPAN15 (BioGRID) [PMID 33961781]; VSIG4 (BioGRID) [PMID 26186194, 33961781]; YIPF5 (BioGRID) [PMID 35271311]; ZFP36L2 (BioGRID) [PMID 29449217].